Gene set: skull cancer
Species: Homo sapiens
Database: Harmonizome dataset DISEASES Text-mining Gene-Disease Association Evidence Scores
Set type: disease
Association: gene-disease associations from automated text-mining of biomedical literature
Measurement: association by text-mining

Genes (106):
- POMC (proopiomelanocortin)
- AVP (arginine vasopressin)
- IGF1 (insulin like growth factor 1)
- PRL (prolactin)
- TRH (thyrotropin releasing hormone)
- SCRT1 (scratch family transcriptional repressor 1)
- PROP1 (PROP paired-like homeobox 1)
- MCM6 (minichromosome maintenance complex component 6)
- INS (insulin)
- FAR2 (fatty acyl-CoA reductase 2)
- LEP (leptin)
- GHRL (ghrelin and obestatin prepropeptide)
- ADAMDEC1 (ADAM like decysin 1)
- IGFBP3 (insulin like growth factor binding protein 3)
- GNRH1 (gonadotropin releasing hormone 1)
- GHRH (growth hormone releasing hormone)
- FOXRED1 (FAD dependent oxidoreductase domain containing 1)
- OTP (orthopedia homeobox)
- SUDS3 (SIN3A corepressor complex component SDS3)
- KRT8 (keratin 8)
- HCRT (hypocretin neuropeptide precursor)
- PYY (peptide YY)
- MTAP (methylthioadenosine phosphorylase)
- IGFBP1 (insulin like growth factor binding protein 1)
- GH1 (growth hormone 1)
- SST (somatostatin)
- NDUFS3 (NADH:ubiquinone oxidoreductase core subunit S3)
- MIER1 (MIER1 transcriptional regulator)
- RBP2 (retinol binding protein 2)
- POU1F1 (POU class 1 homeobox 1)
- KRT84 (keratin 84)
- GHRHR (growth hormone releasing hormone receptor)
- MMP20 (matrix metallopeptidase 20)
- FABP5 (fatty acid binding protein 5)
- CTNNB1 (catenin beta 1)
- SATB2 (SATB homeobox 2)
- LGALS3 (galectin 3)
- CFAP74 (cilia and flagella associated protein 74)
- HESX1 (HESX homeobox 1)
- KRT7 (keratin 7)
- NR4A3 (nuclear receptor subfamily 4 group A member 3)
- CYS1 (cystin 1)
- MMP2 (matrix metallopeptidase 2)
- MMP1 (matrix metallopeptidase 1)
- GHR (growth hormone receptor)
- EPCAM (epithelial cell adhesion molecule)
- KRT83 (keratin 83)
- CRABP2 (cellular retinoic acid binding protein 2)
- INTS11 (integrator complex subunit 11)
- THEM4 (thioesterase superfamily member 4)
- MET (MET proto-oncogene, receptor tyrosine kinase)
- RBFOX3 (RNA binding fox-1 homolog 3)
- KITLG (KIT ligand)
- CA9 (carbonic anhydrase 9)
- PLAUR (plasminogen activator, urokinase receptor)
- OR10A4 (olfactory receptor family 10 subfamily A member 4)
- RECK (reversion inducing cysteine rich protein with kazal motifs)
- TP53 (tumor protein p53)
- MID2 (midline 2)
- AIP (AHR interacting HSP90 co-chaperone)
- KRT14 (keratin 14)
- AGRP (agouti related neuropeptide)
- PLAU (plasminogen activator, urokinase)
- ENAM (enamelin)
- PTTG1 (PTTG1 regulator of sister chromatid separation, securin)
- VEGFA (vascular endothelial growth factor A)
- MTA1 (metastasis associated 1)
- LEPR (leptin receptor)
- TIMP4 (TIMP metallopeptidase inhibitor 4)
- SULT1A1 (sulfotransferase family 1A member 1)
- MKI67 (marker of proliferation Ki-67)
- PCNA (proliferating cell nuclear antigen)
- SP7 (Sp7 transcription factor)
- IDH1 (isocitrate dehydrogenase (NADP(+)) 1)
- GSK3B (glycogen synthase kinase 3 beta)
- SMUG1 (single-strand-selective monofunctional uracil-DNA glycosylase 1)
- SLC25A16 (solute carrier family 25 member 16)
- AMELY (amelogenin Y-linked)
- MAP2 (microtubule associated protein 2)
- B4GALT5 (beta-1,4-galactosyltransferase 5)
- PDPN (podoplanin)
- FXYD5 (FXYD domain containing ion transport regulator 5)
- FSCN3 (fascin actin-bundling protein 3)
- KRT5 (keratin 5)
- AMELX (amelogenin X-linked)
- RICTOR (RPTOR independent companion of MTOR complex 2)
- GNA11 (G protein subunit alpha 11)
- NF2 (NF2, moesin-ezrin-radixin like (MERLIN) tumor suppressor)
- CD163 (CD163 molecule)
- HLA-C (major histocompatibility complex, class I, C)
- NOTCH1 (notch receptor 1)
- SSTR2 (somatostatin receptor 2)
- MMD (monocyte to macrophage differentiation associated)
- VWF (von Willebrand factor)
- FN1 (fibronectin 1)
- TTR (transthyretin)
- SYP (synaptophysin)
- FTL (ferritin light chain)
- FTH1 (ferritin heavy chain 1)
- WT1 (WT1 transcription factor)
- PGR (progesterone receptor)
- F8 (coagulation factor VIII)
- LEF1 (lymphoid enhancer binding factor 1)
- CST7 (cystatin F)
- MIR145 (microRNA 145)
- MC4R (melanocortin 4 receptor)
